Organism: Homo sapiens
Source: Harmonizome dataset Pathway Commons Protein-Protein Interactions
Set type: interacting protein
Association: protein-protein associations from low-throughput or high-throughput protein-protein interaction data
Measurement: association by data aggregation

Genes (253):
MARVELD2, NUDT21, USP7, PKP2, NUP160, KIAA1549, NME7, MIOS, ZC3H18, ANAPC1, CCDC88C, STXBP4, MYO6, FARSA, LIN7C, DLG4, NOTCH1, MSL3, TECR, CEP192, TNRC6B, PHLDB2, CYLD, MCM7, RBL2,
TP53, ALMS1, MOB1A, SSX2IP, ADD3, CEP72, SEC16A, LAD1, RB1, FIP1L1, TBKBP1, PRKAR1A, AMOTL2, WDR43, FNTB, POLR1B, KIAA0930, PKP3, KIAA0232, PLEC, UTP18, UBC, WDR6, SIPA1L2, RNF169,
LYN, BAG2, ENTR1, SPICE1, SNW1, EXOSC9, PPFIBP1, CTNND1, GLCCI1, RADIL, PPP1R12A, PKP4, NIN, FBXO45, OFD1, POLR1C, DDB1, NUP88, EP300, NRXN1, DDX3X, SORBS1, GFPT1, APC, IVNS1ABP,
RSRC2, KEAP1, PLEKHA5, DYNLL2, NOTCH2, CCDC77, NUP153, EP400, TP53BP2, PLEKHG1, USP4, BUB3, PTPN13, ABLIM3, TBK1, BMAL1, ARHGEF7, HSP90AA1, TRIP12, ALG3, SPRYD3, GIGYF2, MPDZ, CDKN2A, STT3B,
MIA3, GTSE1, MAGI1, USP39, PALS1, PPFIA1, CCNA2, ENAH, XRN2, TRIM37, MCM4, CTNNA1, KIAA1671, CNTROB, MRE11, BAG5, CEP89, MYCBP2, TCEAL1, POLR1A, RASAL2, PKN2, FAM53C, NCKAP5L, OTUD1,
PRPF3, ERC1, EIF4ENIF1, CDC27, OSBPL10, MYO1C, LIMA1, FOXK1, DTX3L, CS, LMNB2, TSSK2, CTTN, JCAD, NET1, LMNB1, USP54, NOP2, CCP110, DCAF7, PTGES3, GTF3C2, GIGYF1, FBXW11, LARP7,
DYNLL1, PRKACA, NOP56, PLEKHA7, TRIM27, CEP295, BUD13, ST6GAL2, ARHGEF6, CAMK2G, NINL, PPP1R13B, CSPP1, HSP90AB1, CWC27, TJP1, ANAPC5, MIPOL1, AMOT, PATJ, SKI, DYRK1B, XIAP, RBM15, RBL1,
PGAM5, ECPAS, AMER1, PCM1, SNTB2, TTC7A, AMOTL1, MPHOSPH9, CEBPE, CILK1, JUP, HACD3, LATS2, RBM39, DDX51, ATAD3B, OSBPL9, LZTS2, FAM117B, PRKCD, MCM2, SEC61A1, PARD3, PAK4, FAM117A,
PPP1R3F, MCM6, CPAP, IQSEC1, RBM14, KCTD6, BCLAF1, LSR, ZNF516, AKAP11, TCEAL4, RGS7, CREBBP, DDX21, LIMD1, TANC2, ILF3, TCEAL2, ZNF185, CPVL, TCHP, ZNF24, TJP2, USP11, AHNAK,
LMNA, TROAP, FNTA, FUBP3, THRAP3, CGN, POLR2E, RAE1, CTBP2, PLEKHA1, SDAD1, EIF4B, PPAN, CEP85, SIPA1L3, GRIP1, PTPN14, CTNNB1, RAD50, DYRK1A, CCDC85C, MATR3, ABCD3, DKC1, SFN,
PDZD11, KAT8, CCDC8

Gene set: SIPA1L1
signal-induced proliferation-associated 1 like 1.  (NCBI Entrez Gene Database, 26037)
Link: http://www.ncbi.nlm.nih.gov/gene/26037
